Kinase: TNK2 (tyrosine kinase non receptor 2)
Organism: Homo sapiens
Source: KEA3, mentha library
Content: binding partners from mentha

Interacting proteins (87):
- AKT1 (AKT serine/threonine kinase 1)
- ALK (ALK receptor tyrosine kinase)
- AMPH (amphiphysin)
- AQP1 (aquaporin 1 (Colton blood group))
- AR (androgen receptor)
- ARSL (arylsulfatase L)
- ATG16L1 (autophagy related 16 like 1)
- AXL (AXL receptor tyrosine kinase)
- BAG3 (BAG cochaperone 3)
- BCAR1 (BCAR1 scaffold protein, Cas family member)
- BIN1 (bridging integrator 1)
- CDC37 (cell division cycle 37, HSP90 cochaperone)
- CDC42 (cell division cycle 42)
- CLTA (clathrin light chain A)
- CLTC (clathrin heavy chain)
- CRK (CRK proto-oncogene, adaptor protein)
- CTTN (cortactin)
- DPH2 (diphthamide biosynthesis 2)
- EEA1 (early endosome antigen 1)
- EGFR (epidermal growth factor receptor)
- EP300 (EP300 lysine acetyltransferase)
- FABP4 (fatty acid binding protein 4)
- FYN (FYN proto-oncogene, Src family tyrosine kinase)
- GAK (cyclin G associated kinase)
- GALT (galactose-1-phosphate uridylyltransferase)
- GRB2 (growth factor receptor bound protein 2)
- GTSE1 (G2 and S-phase expressed 1)
- HCK (HCK proto-oncogene, Src family tyrosine kinase)
- HECW1 (HECT, C2 and WW domain containing E3 ubiquitin protein ligase 1)
- HSH2D (hematopoietic SH2 domain containing)
- HSP90AA1 (heat shock protein 90 alpha family class A member 1)
- HSP90AB1 (heat shock protein 90 alpha family class B member 1)
- ISG15 (ISG15 ubiquitin like modifier)
- ITFG2 (integrin alpha FG-GAP repeat containing 2)
- KAT5 (lysine acetyltransferase 5)
- KAT8 (lysine acetyltransferase 8)
- KCNA5 (potassium voltage-gated channel subfamily A member 5)
- KDM3A (lysine demethylase 3A)
- KRTAP10-3 (keratin associated protein 10-3)
- LTK (leukocyte receptor tyrosine kinase)
- LYN (LYN proto-oncogene, Src family tyrosine kinase)
- MAGI3 (membrane associated guanylate kinase, WW and PDZ domain containing 3)
- MCF2 (MCF.2 cell line derived transforming sequence)
- MERTK (MER proto-oncogene, tyrosine kinase)
- NBR1 (NBR1 autophagy cargo receptor)
- NCK1 (NCK adaptor protein 1)
- NCK2 (NCK adaptor protein 2)
- NEDD4 (NEDD4 E3 ubiquitin protein ligase)
- NEDD4L (NEDD4 like E3 ubiquitin protein ligase)
- NEK6 (NIMA related kinase 6)
- NOTCH2NLA (notch 2 N-terminal like A)
- NPHP1 (nephrocystin 1)
- NTRK1 (neurotrophic receptor tyrosine kinase 1)
- NTRK2 (neurotrophic receptor tyrosine kinase 2)
- NTRK3 (neurotrophic receptor tyrosine kinase 3)
- OCRL (OCRL inositol polyphosphate-5-phosphatase)
- PAK2 (p21 (RAC1) activated kinase 2)
- PDGFRB (platelet derived growth factor receptor beta)
- PDK1 (pyruvate dehydrogenase kinase 1)
- PIK3R3 (phosphoinositide-3-kinase regulatory subunit 3)
- PTPN12 (protein tyrosine phosphatase non-receptor type 12)
- PTPRC (protein tyrosine phosphatase receptor type C)
- PTPRJ (protein tyrosine phosphatase receptor type J)
- RASGEF1C (RasGEF domain family member 1C)
- RPL18A (ribosomal protein L18a)
- SEZ6 (seizure related 6 homolog)
- SH2D1A (SH2 domain containing 1A)
- SH2D1B (SH2 domain containing 1B)
- SIAH1 (siah E3 ubiquitin protein ligase 1)
- SIAH2 (siah E3 ubiquitin protein ligase 2)
- SMURF1 (SMAD specific E3 ubiquitin protein ligase 1)
- SNX9 (sorting nexin 9)
- SOCS4 (suppressor of cytokine signaling 4)
- SQSTM1 (sequestosome 1)
- SRC (SRC proto-oncogene, non-receptor tyrosine kinase)
- SRSF5 (serine and arginine rich splicing factor 5)
- SYNJ1 (synaptojanin 1)
- TNK2 (tyrosine kinase non receptor 2)
- TP53 (tumor protein p53)
- TP73 (tumor protein p73)
- TRIM50 (tripartite motif containing 50)
- VTI1B (vesicle transport through interaction with t-SNAREs 1B)
- WAS (WASP actin nucleation promoting factor)
- WWOX (WW domain containing oxidoreductase)
- WWP2 (WW domain containing E3 ubiquitin protein ligase 2)
- YES1 (YES proto-oncogene 1, Src family tyrosine kinase)
- ZBTB16 (zinc finger and BTB domain containing 16)
